Organism: Homo sapiens
Source: Alliance of Genome Resources disease annotations
Evidence codes: IAGP association of genotype and phenotype

Associated genes (1):
- TERB1 (telomere repeat binding bouquet formation protein 1): implicated, IAGP

Disease: spermatogenic failure 60
A spermatogenic failure that is characterized by male infertility due to nonobstructive azoospermia that has material basis in homozygous or compound heterozygous mutation in the TERB1 gene on chromosome 16q22.1.
Identifier: DOID:0112355
Synonyms: SPGF 60; SPGF60
Parent terms: is a autosomal recessive disease; is a spermatogenic failure; is a azoospermia
